# brittle cornea syndrome 1

Organism: Danio rerio
Source: Alliance of Genome Resources disease annotations
Evidence codes: TAS traceable author statement

An Ehlers-Danlos syndrome that is characterized by blue sclerae, corneal rupture after minor trauma, keratoconus or keratoglobus, hyperelasticity of the skin, and hypermobility of the joints and has material basis in homozygous mutation in the ZNF469 gene on chromosome 16q24.

Associated genes (1):
- znf469 (zinc finger protein 469): implicated, TAS (zju237) PMID:37256609

Identifier: DOID:14775
Synonyms: BCS1; CORNEAL FRAGILITY KERATOGLOBUS, BLUE SCLERAE AND JOINT HYPERMOBILITY; Corneal fragility, keratoglobus, blue sclerae, joint hyperextensibility; dysgenesis mesodermalis corneae et sclerae; EDS6B; Ehlers-Danlos syndrome 6B
Parent terms: is a autosomal recessive disease; is a Brittle Cornea Syndrome
